Organism: Homo sapiens
Source: miEAA, miRTarBase mature

microRNAs (3):
- hsa-miR-124-3p
- hsa-miR-26b-5p
- hsa-miR-335-5p

microRNA set: F13B
